Organism: Homo sapiens
Source: Enrichr library COMPARTMENTS Curated 2025
Set type: proteins located in a subcellular compartment
Resource: https://compartments.jensenlab.org/Search

Genes (19):
ABCA7, ADGRB1, AIF1, ARHGAP12, ARHGAP25, CDC42SE2, CORO1A, MEGF10, MYO1G, RAB11FIP2, RAB31, RACK1, SH3BP1, SNX5, TLR4, TMED7-TICAM2, TNF, TOX4, TRIP10

Set: PHAGOCYTIC CUP
